Transcription factor: HMG20B (high mobility group 20B)
Species: Homo sapiens
Database: ChEA3 tissue library, circulatory
Content: genes co-expressed with the factor in samples of this tissue

Co-expressed genes (300):
NABP2, MRPS34, ARF5, SLC66A2, RABL6, BRAT1, SLC25A39, FO538757.1, ACD, SAC3D1, PPP1R16A, INTS11, TMUB1, CEP131, TELO2, PRPF6, CHMP1A, NELFB, WRAP73, RALY, CPSF4, SLC25A10, H1-10, DGCR6L, AURKAIP1,
ADISSP, ENDOG, TSEN34, PEX16, C1orf159, TONSL, GFER, CCDC22, MRPL38, MRPL28, UQCRC1, RASSF7, RNF220, PTGES2, PUF60, MIIP, ACTR5, WRAP53, PAFAH1B3, FPGS, BCL2L12, ADRM1, RAC3, NOSIP, TAF6L,
PAQR4, TSEN54, MCAT, FAM174C, CSNK1G2, DUS1L, TEDC2, GAS2L1, CXXC1, CNTROB, SH3GLB2, ALYREF, ZMYND19, CYC1, MAD2L2, FAHD2B, DHRS11, SSNA1, ATP6V0E2, GPATCH3, ERI3, MLST8, IDH3B, WASH7P, GPKOW,
YJU2, TRAF4, STRA13, PAXX, DNTTIP1, CCHCR1, RECQL4, RHOV, STK11IP, HMCES, DEF8, RPUSD1, TOMM40, MRGBP, CDT1, PUSL1, GPX4, MYG1, KATNB1, NUBP2, NDUFB11, RBM42, PPFIA3, NCAPH2, UCK1,
SARS2, ATP5F1D, TUFM, BBLN, SNRPB, GPS1, NRG2, SMARCB1, POLR2E, WASH3P, EMC8, RNF126, FAM156B, CTU2, H2AX, TARBP2, GPRIN1, MVD, ISYNA1, PAQR6, TMEM160, TRIM28, C8orf82, IRF3, HRAS,
F12, UBAC1, HSPBP1, RPL8, UBE2S, NDUFS3, NAA80, UBE2M, ADCK5, ARHGAP33, TRABD, PQBP1, RHOT2, VPS28, FBXL6, DECR2, LRFN4, E2F1, HCN3, BOP1, NDUFV1, RCE1, KLHL17, DRC10, EMC9,
NSMF, PPP2R1A, MRPL12, FAM229A, GRK6, SDHAF1, RBFA, RBM38, DDX54, SPR, PDF, MRPS2, CD320, COMTD1, ZGPAT, ENKD1, MAPK11, TUBG1, CCDC106, ECI1, STK32C, SLC2A4RG, DYNC2I2, NAPRT, TMEM191B,
ZDHHC12, ADAT3, WASHC1, RITA1, SPATA33, GLTPD2, CNIH2, CD70, LAGE3, CDC42BPG, LIG1, PKMYT1, SYNGR2, LRFN1, THAP4, ATAD3A, DNAAF3, BRMS1, AKR7A3, MAF1, DCXR, PKP3, RPS2, APRT, NTHL1,
GSS, PXMP2, SLC48A1, PPM1J, PPP2R5D, TEAD4, E4F1, POLD1, EIF6, TCF25, CDK16, ZNF593, BSG, MRPL11, UBTF, KPTN, HSD17B10, RHOF, MYBL2, PNKP, TIMM17B, CIB2, AP4M1, DMAP1, BCL7C,
TMEM52, ALKBH4, MECR, ATP5MC1P4, PIMREG, PPP1CA, MBLAC1, PMPCA, UCKL1, SPATA2L, CORT, ARHGEF16, SUV39H1, USF2, CCNE1, TK1, WDR54, C1QTNF12, TRAIP, CLPP, KHDC1L, CNFN, SLC39A3, CSPG5, SPOUT1,
LRRC45, ADM5, PSRC1, AHCY, PFN1, MACROD1, CDK3, ROPN1L, FAHD2CP, MT1JP, GNB2, NELFCD, ZNF511, ATAD3B, CMTM3, AC004556.1, OTUB1, SLC66A1, NUP85, CLPTM1L, TKFC, HES4, SLC4A2, RPS6KA1, DCTPP1,
PMF1, CITED4, FBXO2, CHTF18, SSTR5, LSR, SNRNP70, FRMD8, BRD9, C19orf33, SIRT7, PEX10, NOL12, ELFN1, CATSPERQ, SMPD2, EXOC3, KIF2C, PSMG3, VARS2, RTN4R, CNPPD1, TMEM54, TRIM7, RPL13
